Gene list: Fetal Development-L2-Cerebellum-Vascular Endothelial Cells
Species: Homo sapiens
Database: Enrichr library Azimuth 2023
Set type: marker genes of a cell type
Resource: https://azimuth.hubmapconsortium.org/

Genes (9):
CLDN5, FLT1, FN1, ITM2A, MFSD2A, SLC38A5, SLC39A10, SLC7A1, SLC7A5
